bis(5'-adenosyl)-hexaphosphatase activity (GO:0034431)
Mus musculus, miEAA, GO Annotations indirect mature

microRNAs (5):
- mmu-miR-26a-5p
- mmu-miR-19b-3p
- mmu-miR-3065-5p
- mmu-miR-301b-3p
- mmu-miR-340-5p
